# paternal effect

Organism: Mus musculus
Source: Mouse Genome Informatics, Mammalian Phenotype annotations of single-gene genotypes

expression of a phenotypic trait in a male animal's offspring that is dependent on the paternal genotype

Genes whose perturbation gives this phenotype (3):
- Cdc14a (CDC14 cell division cycle 14A): Cdc14a<em1Jgao>/Cdc14a<em1Jgao> PMID:32679235
- Trim66 (tripartite motif-containing 66): Trim66<em1Emr>/Trim66<em1Emr> PMID:38719749; Trim66<em2Emr>/Trim66<em2Emr> PMID:38719749
- Usp29 (ubiquitin specific peptidase 29): Usp29<tm1Jkim>/Usp29<+> PMID:27327533

Identifier: MP:0010723
Parent terms: is a cellular phenotype
